# MYB107 (AT3G02940) (part 2 of 3)

Organism: Arabidopsis thaliana
Source: AGRIS AtRegNet

DAP-seq targets, PMID 27203113, continued:
AT5G11470, AT5G54150, AT3G47610, AT4G03230, AT4G26940, AT4G32700, HUB2, DWF1, AT5G58375, AT4G14165, AT1G23980, GSH2, AT1G42490, AT5G55040, AT3G05165, AT2G32560, AT5G16520, SNOR108, AT3G62160, AT5G32875, AT2G46160, AT5G47550, NUDT16, AT3G21710, RTFL15,
ATG18G, AT2G41040, AT1G25390, BXL3, AT2G47250, GTE8, DAG1, NAC010, AT1G29090, AT1G49840, AT1G23710, DRP3A, BAP2, HEMG2, ABCB29, AT1G12120, ABC4, AT2G41905, AT1G51990, AT5G57670, AT1G73350, AGP30, CPZ, AT1G47740, AT5G42785,
AT2G33680, AT5G19750, PG2, MYB63, AT2G37810, NCS1, AT3G24535, ECT1, AT5G63710, AT3G13435, ROPGEF6, COP1, AT1G16770, FBA4, AT1G36650, EXL4, AT1G15740, AT2G18910, BEL10, MMT, AT5G32925, AT5G62360, AT5G57040, AT2G28620, AT5G19970,
AT2G02550, LON1, AT1G33440, AT3G23245, cICDH, NAC058, AT5G12400, AT5G65533, AT2G33970, CYP77A9, AT3G51510, AT5G46260, MIR159a, AT3G18210, AT5G24810, AT3G42791, RLP38, AT4G10130, RGA1, NAC064, AT3G58540, VSP1, ESK1, ACA4, AT3G56130,
AT5G42910, AT5G47030, AT3G33169, AT2G22760, AT5G40150, AT1G76780, PSEUDOSRKA, AT3G59120, UMAMIT36, AT4G17280, AT1G08590, CKS1, AT3G15870, AT1G63010, AT5G44770, TOC75-IV, AT2G03240, AT1G48990, DGK6, AT4G25710, EHB1, GSO1, AT5G06278, TPR5, SUS5,
GT13, 4CL5, Sadhu4-2, AT1G45170, CYCJ18, NRP1, RECQSIM, BARS1, ABCB1, AT4G19730, AT1G76065, IAA16, AT4G02190, UCC1, AT2G46360, AT2G27270, AT2G16225, AT3G18860, ENODL11, AT3G30740, AT1G28970, IVD, FRS1, AT3G14360, AT4G02090,
AT5G60700, EDS16, CLT3, CIP4.1, AT1G67530, AT3G27100, AT2G11180, XBAT34, AT2G36724, GH3.1, AT4G11310, AT1G63870, ADT6, AT3G24506, LGT8, AT3G46410, AT1G69350, AT5G48110, AT3G20720, AT2G23780, ABCB7, TPS10, AT5G15790, AT1G53420, AT5G60310,
PLP8, D27, AT1G47940, AT2G06790, G6PD5, AT3G46950, AT1G66534, AT4G32050, CKX3, AT5G34431, PAL1, GTB1, MRE11, AT3G19070, AT5G49050, NIMIN-3, AT4G31490, AT5G38750, BOR4, AT1G48390, AT1G78250, AT1G09195, AT3G55390, AT1G11112, AT1G79470,
AT5G52530, AT3G14480, AT5G59670, TAF2, AT3G18360, AT3G58770, TT10, AT2G38780, CYCA2;3, AT3G28680, GSTT2, AT3G12910, AT4G36860, LURE1.2, AT4G13710, AT1G76510, AT3G44093, KASI, AT5G55980, AT3G21690, AT3G29187, SYTC, VRN1, SYN4, AT5G19900,
WRKY28, MEF18, arpc2b, AT5G03700, ACR7, AT5G56900, NRPB11, AT1G24560, ACS4, WRKY20, GLP6, AT5G04250, PRK, AT1G73655, AT5G21100, AT1G62305, SIP1, LBD18, SCRL3, PAR1, AT5G39850, 4CL2, PROPEP4, AT2G34250, AT4G31760,
NRPC2, CRT1, AT4G00893, GolS10, AT1G33811, AT1G27220, AT5G08540, EMB2775, PWD, AT4G20430, GPAT8, MCM9, AT5G55560, AT4G21640, AT5G42940, WRI4, GDH1, VLN4, AT5G50120, AT2G41990, AT5G64850, AT4G31440, UBP21, OPT3, SPL11,
AT1G09280, AT3G46320, AT2G01800, AT3G30122, AT4G36988, WEB1, AT2G22802, CYP96A12, CPK14, AT2G04110, UPL2, AT5G54830, HIRA, PANC, AT4G29930, FAP3, NAC025, CPB, AT3G25080, AT3G27250, AT1G67328, AT1G35220, AT4G14415, AT2G28790, TTN7,
AT1G12211, AT5G67540, AT4G38670, AT3G13240, BGLU16, ATG8F, DHDPS1, EXPA25, SK2, AT5G55856, AT3G50400, AT5G59105, AT3G30790, MIR844, AT1G19970, PAH2, AT3G23870, AT3G32940, AT1G35420, ARP6, AT2G25520, AT4G37250, AT3G45673, PSBY, AT4G35160,
DDL, HMA1, AT2G01840, AT2G37070, AT1G69030, AT4G11911, CYP706A3, AT1G66130, AT5G56480, FWA, AT3G22450, AT1G47860, AT4G24530, HSI2, DRP4A, WRKY17, AT5G52810, MOS14, TBL7, UNE12, IBS1, AT3G44950, AT1G73230, AT3G24060, FLS3,
CRK2, AT2G40070, AT1G15410, EDS5, KCS1, MRU1, SDN1, AT5G15820, MUG7, ABCG10, AT2G16690, RPS1, AT1G73760, AT3G07950, ATCSLB05, ZFN1, AT1G26330, CRK4, XIK, HB31, iqd15, AT1G64620, AT4G24975, PGL4, AT2G18490,
AT1G27200, SHM4, AT4G26650, AT4G28890, AT4G17483, RAB8C, FH3, ATL63, PUT4, AT5G05050, CRT1a, AT2G16710, AT3G18560, KNAT3, AT4G09620, AT2G36210, AT2G05640, GPS1, AT2G24660, BRG2, CUL3B, RAN4, FRK1, UVH3, AT5G44990,
AT3G06545, AT5G42150, AT2G47380, YUC2, UBP7, XIP1, RABA4E, CYCD6;1, AT1G15800, AT4G39320, AT1G16000, AT1G60180, HPT1, AT3G05741, AT1G57810, AT2G11770, AT1G20790, AT1G11240, AT5G46780, EMB1691, AT2G19090, KT1, AGL97, RCI2B, ECI1,
AT1G77200, XTH7, AT4G39838, AT5G18610, AT5G08480, AT1G53260, AT3G30710, RBR1, TTN1, AT4G01570, AT5G42323, AT2G24250, AT2G29860, HCD1, AT2G01610, AT1G73066, AT5G28280, FUS9, AT3G54100, AT1G79570, IQD11, NPY5, AT5G11010, SIP1A, RPL,
AT3G19000, ALDH7B4, SADHU1-2, AtRZ-1c, AT1G18735, EXPB1, AT5G61400, VPS26A, AT1G27890, BGLU6, AT2G07550, AT2G39710, AT4G39970, AT2G03740, EMB2083, UGP1, AT4G31985, AT3G14475, AT3G57780, AT5G24580, AT3G10240, AT5G27770, NSP1, HBP5, AT1G64650,
UBC35, PHB, ckl7, AT5G54240, ANAC087, C4H, 4CL1, AT5G04920, LAS, AT5G66310, AT1G62863, AT3G57100, AT3G28460, AT1G33475, AT3G48185, PTR5, AT1G35740, UBP17, AT2G22482, AT1G09360, ERF1-3, KAC2, AT4G16640, PMI1, AT2G35765,
AT3G19200, EMB2786, AT3G17130, AT1G76570, AT1G10140, AT4G01730, AT2G07788, AT1G44414, AT1G46554, emb1997, AGP9, CYP79B2, ESE2, PTAC18, AT1G30600, MKK4, AT1G15825, MAN1, AT3G30885, TCP10, XERICO, RMA3, AT4G12915, ULI3, GRF5,
AT5G09345, SNRK2.10, OSB3, AT4G39195, AT2G39000, AT5G01910, PAL4, AT1G61260, SPPL2, AT1G05170, PHR1, AT3G17200, TT7, CYCP1;1, SYP73, AGP19, AT1G10747, HCS1, PDF1.2b, AT3G15080, GPT1, AT3G54360, AT5G08090, CKX5, AHP3,
AT2G07100, GH9B8, AT3G02630, AT4G27190, RIN2, PKP-ALPHA, AT1G42430, AT1G22040, CDS4, AT5G13070, AT1G80930, AILP1, AT4G16970, ATU2AF35A, LOV1, AT4G13400, cwINV6, AT2G48130, CYCP4;3, MYB84, AGP3, AT2G37470, AT2G02870, HSFB4, AT1G13730,
KCR1, SLAH3, ALY2, AT4G27620, AT1G16560, AT5G50330, CYP82F1, AT1G63835, RAD23D, CYP96A1, ASA1, AT3G42350, AT1G49450, ATCAD4, GATA17, LACS1, AT5G59770, FLS2, AT3G13430, AT1G59790, AT3G42180, CYP71A28, AT2G04865, AT4G02170, AT4G20470,
AT3G51660, AT1G35250, PTM, AT3G08890, ARGAH1, AT2G28970, AT3G44330, AT3G49420, ARFB1B, AT1G28410, NAMT1, BOR1, AT5G40900, HSP81-2, OXS2, AT1G66480, EDA30, AT5G63040, AT4G08000, AT5G26360, AT3G43657, CNGC18, AT4G04120, AT2G39750, CYP702A3,
UCC2, AT1G53630, AT1G62790, AT4G02850, AT2G11410, AT3G25630, AT5G13260, MRH2, AT2G13422, DIM1A, AT4G14160, AT4G15960, AT5G17380, EMB3135, WIN2, EMB2745, AT1G31300, AT1G27100, AT1G61795, AT5G26990, TBL11, AT2G05920, AT3G45850, MC2, GPK1,
AT5G15300, AT3G57890, POR C, AT1G07450, AT3G54570, AT2G43250, AT4G27560, AT1G16515, AT1G21525, CRK12, ILP1, AGP15, TRM11, SRF5, AT3G48540, PAC1, AT3G57030, AT1G56700, AT5G03905, AT1G28447, SK20, AT5G40720, AT5G14450, PRMT1A, EXO70F1,
UMAMIT29, AT1G30690, CPK17, AT5G05570, GPAT7, MEE26, CXE12, MRL7-L, MRH6, AT4G38950, AT3G12540, AT4G08850, MTM1, GCT, AT4G13230, TRFL2, AT5G62350, OFP5, AT4G13470, AT2G01440, AT2G33950, AT4G16810, BGAL4, AT5G15390, SHN1,
AT1G65560, AT4G33910, SGP2, AT5G63130, ATGA2OX3, AT1G01725, FLA12, EMB2107, AT4G05040, AT2G31218, DFL1, AT5G14530, AT2G11150, AT5G03610, ACLB-1, AT3G51050, AT1G19968, AT1G63820, ABCG6, AT1G66110, AT5G48140, AT5G65170, AT5G50111, NPGR2, AT1G58280,
AT3G04160, IBH1, TET4, AT1G31550, AT3G29612, AT2G29810, AT3G62590, AT1G65481, RSZ22a, AT2G12460, AT3G19410, CYP81D7, AT4G02800, CEL5, AT4G39955, AT1G48095, ACC1, AT2G33705, AT5G43020, EXO70G1, AT1G08530, AT5G15680, AT3G61560, AT2G45610, AT1G58055,
AT4G04420, AT5G16720, EDA10, AT1G24095, MIR863, AT4G23580, AT2G36410, CYP71A16, AT5G44350, LEJ2, AT3G25400, GulLO2, AT1G05270, AT5G42280, MYB121, LCR63, AT3G59270, AT5G23850, AT1G51250, UXS3, AT5G47920, AT1G23330, AT1G61255, AT4G35170, AT4G30400,
XYL1, AT1G23390, AT1G18871, AT2G15815, AT4G27120, AT1G56230, AT1G02460, AT1G34110, WRKY15, MSBP1, AT5G47530, GLTP3, AT1G73470, AT1G61900, AT1G12010, NAC080, CCR2, AT5G41109, AT4G20310, AT3G25880, AT1G78180, emb2742, AT5G21280, PrfB3, VIP4,
MIR838, AT1G67340, AT1G67025, AT5G28824, AT5G41670, AT4G25090, AT5G56368, AT1G35830, AT3G42476, AT3G23750, AT4G34881, GPX8, AT5G35450, POLD2, BHLH101, AT2G28755, LAC2, AT4G19110, SCRL15, AT3G09980, AT3G17100, AT3G19470, AT3G50620, AT3G43654, AT5G46160,
PIT1, AT2G36402, AT1G15260, SKS6, ROC4, AT2G28940, MS1, AT3G23090, AT3G07500, AT5G32513, AT1G71200, PHT1;6, CPSF73-I, AT1G63280, AT4G36032, AT1G79620, MIR167d, AT2G19460, EMB976, AT1G35690, AT2G07130, CYP709B2, AT3G13820, ATMPK13, AT5G34839,
AT1G48400, PME2, AT5G42740, AT5G57535, AT3G08600, ZAR1, scpl3, AT4G04145, AT3G50380, AT5G22760, LACS4, AT1G49520, AT1G50730, SPCH, AT3G19370, RABE1e, AT2G18890, CRT3, AT3G25810, AT3G10845, GA2OX2, AT1G27470, CML41, ARSK1, AT1G13480,
ORC6, AT3G58080, AT5G01760, UBP14, AT5G59250, AT3G46850, Hrd1B, AT1G16170, GH3.4, AT3G42203, AT3G09060, FRO8, GlcNAc1pUT1, ADF5, LOG2, AT3G11210, OFP13, POB1, AT1G71300, AT2G22805, AT2G22400, AT1G58110, CSLA11, AT2G26800, AT5G42765,
AT5G44060, GSTU10, AT1G49975, bZIP75, ACS5, AT3G14920, AT3G25510, TCP4, ACLA-2, AT5G04970, LCR61, DAC, AT3G03400, AT5G53710, AT3G28350, AT3G57460, AT2G48160, AT2G17490, AT3G32445, AT2G07170, AT2G01690, AT5G56370, AT1G52155, CFM2, AT2G16190,
AT3G13990, ABIL2, AT3G48840, TTL2, AT2G03950, SAB, ATMPK8, AT3G26730, TUA5, AT4G28362, AT1G53440, AT4G10510, PRORP2, ACR5, AT4G33040, OEP80, PELPK1, DEG3, CLPP3, PHO2, IRX12, ERF104, AT3G22142, AT2G01023, AT5G46080,
AT4G16150, ARF8, AT3G43890, AT4G22760, NHX8, KNAT6, ATSAC1B, AT5G18260, PAG1, AT1G24575, CBL1, AT2G14950, AT5G44568, AT1G57670, AT1G49350, AT3G09000, AT2G31390, AT4G12710, AT5G10350, AT4G31830, BSL2, AT1G05370, AT3G22104, UGT84B1, EXPA21,
UMAMIT6, AT2G24140, FLA5, AT3G42190, AT2G28980, AT3G48630, GLN1.3, AT3G32050, AT4G15160, AT4G29240, AT5G53320, AT3G32031, AT5G55125, VTI13, OXA1L, AT3G31023, AT2G42360, TGG1, AT3G50780, AT2G40520, AT1G77370, CPSF160, CKI1, MUTE, AT2G31610,
ZF2, AT3G23460, AT3G13590, AT2G25590, AT3G30835, AT1G21050, AT5G38340, AT4G35080, AT5G10130, AT1G22180, AT2G11240, PERK9, AT1G02030, G18E, AGP21, UBQ12, AT1G71950, AT2G13970, AT5G09630, AT5G38870, AT2G32710, AT2G31790, ZAP1, SS4, AGL95,
AT5G51470, AT5G41120, CER4, AT1G53430, MOM, AT1G69990, AT1G56390, AT1G76870, LPA1, ROP1, SULTR1;1, AT1G77131, AT5G24760, OCT1, ERH3, bZIP44, AT4G01860, AT5G23240, MIR839, AT2G44250, AT2G46690, AT5G42000, AT5G28040, AT1G12440, AT3G57250,
RbcX2, EMB1303, LAC8, AT1G29880, AT2G25500, PAP8, IREG3, AT4G25670, NF-YA8, AT5G53144, AT1G19340, AT4G34265, NUDT17, AT1G33530, SWEETIE, AT2G43420, AT1G67148, GRP20, DGAT3, TLP1, NADP-ME2, AT5G42223, ESL1, AT5G10730, AT2G45730,
AT1G70820, AT1G32970, CHC1, AT3G29260, PYD4, PHT1;7, AT1G24250, AT1G69572, AT3G19615, AT5G28200, OST1, ATAF1, AT5G11980, AT3G23530, XTH33, AT4G34810, NCLPP7, CPNIFS, PI-4KBETA1, GA20OX1, MYB52, MDO1, AT3G24840, AT4G24130, GDCH,
AT4G13450, TBL42, EMB2768, AT2G12462, BRL2, AT1G56270, BRL3, AT5G66120, LBD11, 5PTase12, PUP11, AT3G50337, AT5G40270, AT1G56150, AT2G19120, AT5G17160, AT2G16760, AT3G52470, AT1G30180, AT5G18407, LAC5, TIL, SKIP2, AT5G19440, AT1G32890,
UPL1, AT2G04925, AT1G50870, CYP76C6, ORP3C, AT5G35540, AT1G20030, UAP56a, AT1G70680, AT5G53730, MLS, PGL5, BAM4, ASP5, ATMAP65-6, PLDP1, AT3G03440, AT2G22320, AER, AT2G18690, AT3G42727, UMAMIT31, AGO7, FBW2, AT5G48740,
AT3G01590, AT2G43120, AT4G12100, TCP9, PAP20, AT1G62320, AT1G75400, AT1G42700, AT3G55870, RPN10, ABCB18, AT3G61678, ACA6, PP5.2, AT1G01305, AT3G23060, NRP2, BEN1, AT1G19690, GOX2, AT5G43930, AT5G35200, RLP32, AT1G42440, AT5G26731,
AT5G58640, PUP3, AT3G42656, IAA28, LAX3, SWI3B, AT5G06270, APX5, AT2G39110, HIPP25, BCAT4, AT5G18840, AT5G65220, AT1G11930, WOX8, AT5G23400, AT3G11600, AT5G22810, EXPA17, AT1G56500, AT1G52470, ADAP, AT5G38680, HDA2, TGA4,
TAC1, SVL2, CLE42, AT1G76550, AT4G39720, TBL16, ASHH1, AT4G35240, GATA5, AT2G44240, AT3G12260, AT3G28400, AT3G04820, AT2G43310, AT2G24240, PP2-A11, AT1G77500, XPO1B, AT1G17360, GBF6, MYB3, APT1, AT3G48195, FdC1, SOT17,
AT1G52130, AT4G28140, AT5G16740, AT4G35530, AT2G31930, AT5G25630, AT4G14980, AT4G26385, XI-I, AT2G19200, SCE1, PFD1, AT1G07520, FLA1, AT5G43570, ACAT2, TI1, JAZ10, AT1G62190, AT5G53380, AT3G53960, AT1G78420, DER2.2, AT5G44730, PLP9,
AT5G06830, NEDD1, AT1G21730, AT3G24600, BAS, CB5-B, AT5G43190, PYL6, ZAT11, AT3G19663, AT1G15370, AT1G11770, AT4G17670, AT1G70130, AT5G14035, MMP, AT3G54366, AT5G54145, ABCG39, AT3G48180, AT1G22890, AT3G20370, CRR2, PPa6, AT5G19060,
EMB1135, UGT71C3, AT5G53220, OASC, ACD11, AT4G33320, WRKY49, AT5G60050, AT4G25920, AT1G54010, WCRKC2, LAX1, KOM, OCT4, AT1G14225, AT4G38030, AT3G01490, ERF1, NS1, AT1G67890, GTR1, TUB1, RHD1, TPL, HK5,
MYB32, TRM9, AT3G20760, AT4G26483, AT1G68670, AT1G24388, AT3G03290, PEX11E, AT5G65960, ANNAT3, GH9C2, AT3G63460, AT5G10160, AT2G45460, TCX2, MYB37, AT2G36430, RUL1, AT4G10070, PGR3, AT5G01790, PSS1, AT4G00750, AT2G45850, ATA1,
AT1G47280, AT1G18760, LCV3, RING1, PRX52, AT4G23500, EIF4E, TPD1, AT1G14549, AT5G66550, PCS1, AT2G44040, PIP5K2, AT4G39530, UMAMIT33, RBP47C, AT3G27283, SDG25, AT4G25660, AT1G64610, AT1G49030, AT5G03030, ASF1B, SCAMP5, CIP111,
AT5G13181, AT3G50090, AT1G61350, CID4, GHS1, AT59, AT3G47010, AT1G19030, AT3G30110, AT1G80745, AT5G04670, AT3G61490, AT1G76070, AT1G40470, EMB2758, GR-RBP1, AT1G66210, AT3G10350, AT1G64270, SUT2, STR18, AT2G02490, AT5G44760, AT1G20550, AT4G02620,
DJ1F, FRS12, AT5G18310, AT5G02240, CYCA1;2, CYP81H1, WRKY40, AT5G27440, ARP8, YLS7, AT1G32680, ADS4, AT2G42020, AT5G51180, AT5G05060, SKIP4, MYB10, AT5G13620, OFP8, FAR5, SBT1.3, ZF14, FC2, AT1G65985, AT1G53050,
ATL2, AT5G26805, CYP71B2, AT3G48240, AT1G73210, AT4G33380, AT3G21755, AT3G58930, AT1G16830, AT3G04470, AT1G22030, AT3G62097, NRT2.6, AT5G33370, CCR1, CLL2, AT3G51220, SESA1, AT1G78210, AT2G17723, AT2G46535, AT3G25014, AT1G27330, AT3G13760, AT1G36441,
ftsh4, AT1G23590, AT2G40820, AT5G35698, AT2G41890, TRX1, AT5G38700, AT1G07728, AT5G23460, ABCC13, AT3G56230, TRX z, AT3G51670, AT2G29370, AT3G57800, AT4G32420, FAB1, HSP93-III, AT1G63740, ATCHX7, AT5G16380, AT3G28570, ZAT6, LLG3, AT5G42567,
AT1G72510, SFGH, AT2G25355, AT1G68780, AT1G17820, VSR5, AT3G07150, AT5G44630, AT4G12500, AT5G51970, APR1, AT1G25530, AT1G28630, EMB2656, RWA4, TAF4B, ARL2, AT1G43300, AT3G17290, AT4G08695, AT1G46552, AT3G12775, MCM6, ZFP1, AT2G14060,
AT5G65015, AT5G60260, PUB45, B120, AT3G09385, AT4G14730, AT3G29300, AT4G02830, AT4G07516, FZL, AT2G43800, AT2G28390, PGSIP8, EMB1144, AT5G53780, ABCI19, AT1G60020, CGA1, AT4G29690, GSTU25, AT1G06100, AT1G74360, FRS10, AT5G60160, AT5G18430,
ARR3, AT2G41380, PUB39, RING1B, CLA1, ABCI10, AT5G64540, AT5G47800, AT3G43955, BCAT-1, AT3G45470, AT5G27860, RLP12, DOG1, AT5G19210, CRS1, TLL1, AT2G13130, AT1G21680, ALDH2B7, ERF12, MTHFR2, AT1G63205, TED6, AT5G17610,
AT5G35736, AT5G65687, AT3G15040, AT4G20840, AT1G49230, AT2G25970, AT3G46490, AT3G29781, AT2G37530, AT2G23540, AT2G24580, AT5G49860, EDA12, XND1, AT5G20370, AT2G20250, AT4G17680, AT1G44150, MYB23, PTAC12, AT5G63440, CW14, XYL4, TBL33, IPT7,
AT5G31804, AT4G26630, RIP2, SWEET6, WRKY35, CPL3, AT4G05633, AT3G51990, SDH2-2, AT1G67350, AT1G47395, AT2G27775, AT5G21030, NF-YC1, WRKY7, DUF2, AT3G45680, AT2G21340, AT4G32285, AT4G08351, AT1G49550, KAT2, AT1G50450, AT1G64185, ELP1,
AT5G16336, AT5G52750, ECA3, AT1G20270, AT3G61755, AT3G13020, AT3G50990, AT5G56160, PLP5, AT5G14520, ALL1, AT3G13030, B70, AT4G10500, MSL5, AT5G07170, AT3G19530, AT4G25030, ZDS, LCR49, WCRKC1, AT1G27030, ACOS5, AT4G08134, AT5G03130,
AT4G19450, PFD3, BIG, AT3G50665, YSL8, NADK1, DRM3, AT2G37670, AT4G39745, AT1G11850, AT5G54360, AT2G42060, AT5G47400, AT3G15630, AT4G04270, CTC1, NADK2, KUP6, AT2G01250, NHL3, IQD13, KIPK, INP1, PEX3-1, AGL31,
AT3G60920, ABCB20, AT1G69860, AT1G51300, RPT3, TED4, AT5G61550, FRO1, AT3G62120, AT1G63150, AT2G37960, AT4G31100, AT1G16350, AT1G67310, ANK1, AT1G27752, AT2G26850, AT1G61670, AT3G29305, AT5G59140, AT1G45015, BG3, AT1G59453, MTPB1, UMAMIT8,
AT4G32950, SEC15B, PPX2, MES15, MEE32, PELPK2, AT2G44500, AT1G07020, AT1G05135, CPSF73-II, AT1G58265, AT1G56480, AT3G12030, AT2G15750, AT4G37080, IAA15, AT5G25100, AT4G03540, AT1G28815, CRR21, AGF2, GPAT5, SE, AT5G41580, AT5G37920,
AT4G20730, AT3G53220, CYP709B1, AT5G05790, SUS4, DSEL, AT2G22345, DAF1, AT5G51770, YLS5, AT4G21323, BMY3, AT4G26980, HSL1, AT5G67020, AT1G67250, AT1G26860, AT2G21100, MYB24, SK42, RCI2A, AT1G07270, AT1G73170, MYB68, LIS,
RRTF1, AT1G21530, RR14, AT1G44286, AT3G28918, AT5G33380, NUC-L1, LCR42, RPA, BGAL10, AT5G27400, GH9B1, AT2G28280, AT2G14450, AT4G39630, PMD2, AZG1, GAPC1, AT3G46280, AT5G15480, AT1G50140, AT4G34800, AT1G28250, AT2G35900, AT1G80120,
SLK3, CLT2, AT4G22185, PP2-B13, AT1G56290, AT1G36445, PTR6, PUR2, AT4G17430, OPT7, AT5G14980, AT1G28100, AT4G02555, ENODL21, LSM3A, UMAMIT12, AT1G70600, AT1G67050, FLN1, AT3G42400, AT2G15042, AT2G03955, IRX14, AT1G61740, AT1G74120,
AT1G17450, PIP2A, AT5G32975, AT2G13469, AT1G09157, PUB43, AT1G56020, TADA, AT1G18060, FCA, AT5G52550, AT3G29773, AT1G67875, AT1G30050, SAMC1, AT3G04300, TAG1, DET1, AT4G31980, GH9A4, PRP1, MED21, AT4G08340, AT5G03970, ABCG1,
CAND1, AT2G41710, SK5, AT5G45640, AT2G47500, D6PK, UMAMIT41, AT1G35200, AT2G39360, RAD5, AT3G15760, AT1G04320, MMH-1, AT5G45210, SWEET12, WRKY25, AT4G31115, AT5G62210, AGL67, NRT2.7, AT2G28105, AT1G47405, AT1G32670, AT2G01755, GGPS6,
CLE5, AT1G67420, AT2G20790, AT5G66580, AT4G03950, AT4G25680, AT3G60580, AT2G27160, AT1G06720, AT2G40680, AT1G67120, AT1G49580, AT1G56540, RK3, PMZ, AT1G11145, APA1, AT3G21937, AT5G49465, AT2G36720, HCF173, AT1G48080, AT2G22425, WDL1, AT2G45120,
AGL26, AT5G58400, AT3G45840, AT2G27130, HMG, AT4G16610, AT2G42150, AT5G16280, AT1G76700, AT5G17700, ADT5, AT4G30670, AT1G80220, QRT1, AT4G03420, CYP81D5, AT5G28776, AT5G35756, PIP2;8, FATB, CAM6, AT5G27889, AT2G19210, AT1G54730, COP8,
AT4G25830, AT3G26950, MAP65-5, AT2G10605, PEPR1, AT2G02030, AT5G14410, MAKR2, MIPS3, PAP25, AT4G27340, AT5G41300, AT3G42178, BASS2, AT1G09932, AT1G14688, NDP1, AT3G07270, IP5PI, AT3G54400, TH1, AT5G47690, AMSH3, AT5G37520, AT5G33421,
RLP6, AT3G51940, SMT2, AT2G15910, AT3G03150, ETFBETA, DRIP2, AT2G42170, MYB43, AT3G03920, AT3G03700, ATL3, AT4G17180, AT1G14270, AT5G52552, AT1G05650, CPN60A, AT2G02780, PDH-E1 BETA, AT3G46901, CKB2, AT1G73890, AT3G47540, HHP2, AT5G05140,
AT4G13100, AT1G56660, SEP1, AT5G21110, SUVH1, AT1G68380, SK41, AT3G47200, AT1G13970, AT1G33265, AT4G16447, AT1G62480, PFK1, PH1, AT2G46550, NTMC2T5.2, RFC2, AT5G41620, AT3G60060, AT1G35180, IOS1, AT1G11860, ESP, SIGA, AT1G77520,
CM3, AT3G27200, AT3G49440, ARF1, AT4G24790, GLX2-5, AT3G45180, AT3G30147, AT1G12460, AT3G25840, AT3G52440, AT5G25752, AT1G60400, AT5G06370, HCF136, AT3G16280, AT2G16580, UGT71B8, AT2G15060, AT4G29970, AT1G28610, PRP39-2, PES1, ACX4, AT4G18720,
AT2G36440, AT4G15970, AT1G64600, AT2G46300, MIR778, AT1G31772, EB1B, AT3G43291, AT5G07800, AT5G41630, XBAT33, AT1G63430, AT5G24790, AT3G28550, AT4G36080, AT4G03115, AT3G61500, PUX4, AT3G29152, GEA6, AT1G72700, NAC3, AT2G17064, AT1G04300, AT3G24530,
AT3G13660, AT1G79390, AT1G10900, AT4G03405, scpl4, GH9C3, AT5G46710, AT2G36810, AT5G20100, AT3G50190, BBX26, AT4G20290, BIL4, ACA10, SPS1F, LBO1, AT1G31370, AT3G06778, CYP79B3, AT3G59980, NTRC, AT1G12810, ATXR6, AT4G31860, AT4G12220,
AT1G05670, AT3G22440, AT4G03873, ZIM, AT3G23160, AT3G14960, SDHAF2, AT2G30450, AT5G16010, AT4G12545, AT4G01700, NDPK2, HOL2, HAB1, AT1G24600, AT1G26815, AT5G11650, YUC5, AT1G05120, AT2G25740, AT5G48790, KCS10, AT5G11027, AT3G04350, AT1G44970,
UNE7, AT4G38860, AT1G72390, AT1G52615, AT5G60022, AT5G11600, AT3G21320, LHT1, AT4G29030, AGL79, AT5G14920, ERF3, NF-YA4, AT2G07792, AT3G43650, AT5G35460, AT4G14060, AT5G22820, AT5G56820, AT1G17080, AT5G14150, AT5G49420, AT5G39785, LRL2, AT2G05800,
LPAT2, MSH4, AT5G28515, AT3G49055, HAG1, EXT3, AT5G18190, AT4G13160, AT1G42110, AT1G51200, AT2G03958, SAM-2, AT2G15360, AT2G19150, AT2G01070, PDLP4, VAR1, ICU2, AT2G30660, AT1G31750, AT1G20370, AT4G31150, MEKK3, VPS24.1, AT3G06950,
AT2G32050, CNI1, AT2G28570, CDF1, AT2G35050, GH9B18, AT5G43100, AT5G12940, AT4G16490, HB51, MKS1, ZFP5, AT1G68140, RAP2.2, AT5G35341, CRN, AT2G42470, AT5G19590, AT5G52355, AT1G49850, MIOX1, PHT1;9, NAC6, CCoAOMT1, LUL2,
CIPK12, AT1G72010, AT1G27050, DL3, AT5G36980, AT3G54450, TPPB, AT2G12330, ATRER1C1, AT3G20800, AT5G33150, VSR2, EMB3011, QUL1, AT1G52905, AT2G02960, AtIPCS1, AT2G02170, RID3, AT5G21050, RPE, AT5G35860, AT1G20220, RLP31, AT3G18291,
AT5G19190, AT1G55340, AT3G06920, AT1G56220, CYP5, AT5G38565, AT1G58410, RCF3, PAB4, GRP23, HAT22, AT2G34890, TSB2, DYL1, GAUT2, AT5G12970, AT3G01880, AT3G15250, AT4G14720, MUB6, GC6, AT3G02420, AT5G64030, AT1G66220, AT2G13180,
AT5G20880, HSP90.1, AT2G11773, AT4G08867, AT5G54000, AT4G20320, AT1G33110, AT1G30780, AT5G22020, AT5G66070, AT3G49320, AT2G30120, ADT1, MAMI, COQ3, PMAT2, ABCG23, IQD6, ABF3, AT1G22470, KEU, AT1G12070, AT1G71280, AT1G14580, AT5G53080
